# dimethylallyl diphosphate biosynthetic process

Organism: Arabidopsis thaliana
Source: Gene Ontology annotations
Aspect: biological process
Evidence codes: IEA electronic annotation

The chemical reactions and pathways resulting in the formation of dimethylallyl diphosphate.

Genes annotated directly (3):
- IPP1 (isopentenyl diphosphate isomerase 1): involved in, IEA
- IPP2 (isopentenyl pyrophosphate:dimethylallyl pyrophosphate isomerase 2): involved in, IEA
- HDR (4-hydroxy-3-methylbut-2-enyl diphosphate reductase): involved in, IEA

Identifier: GO:0050992
Synonyms: dimethylallyl diphosphate anabolism; dimethylallyl diphosphate biosynthesis; dimethylallyl diphosphate formation; dimethylallyl diphosphate synthesis; dimethylallyl pyrophosphate biosynthesis; dimethylallyl pyrophosphate biosynthetic process
Parent terms: is a phospholipid biosynthetic process; is a dimethylallyl diphosphate metabolic process
